Organism: Homo sapiens
Source: Enrichr library Elsevier Pathway Collection
Set type: genes taking part in a curated pathway
Resource: http://www.transgene.ru/disease-pathways/

Genes (18):
CCNE1, GPR37, HSPA1A, LAMP2, NRF1, PACRG, PINK1, PPARGC1A, PRKN, PSMD4, RING1, RNF41, SEPTIN5, SNCA, SNCAIP, SYT11, UCHL1, ZNF746

Gene set: PARK2/PINK1/UCHL1 in Young Onset Parkinson's Disease
